Fukomys damarensis: curated Gene Ontology annotations
Source: UniProt-GOA
Evidence codes: ISS sequence or structural similarity

bicellular tight junction (cellular component, GO:0005923)
- H920_14333 (Alpha-actinin-1): located in, ISS

cell body (cellular component, GO:0044297)
- H920_08406 (Actin, gamma-enteric smooth muscle): located in, ISS (part of mesenchymal stem cell)
- H920_05522 (Actin, alpha cardiac muscle 1): located in, ISS (part of mesenchymal stem cell)
- H920_15326 (Actin, aortic smooth muscle): located in, ISS (part of mesenchymal stem cell)
- H920_04338 (Actin, alpha skeletal muscle): located in, ISS (part of mesenchymal stem cell)

cell leading edge (cellular component, GO:0031252)
- H920_14333: located in, ISS

chromatin (cellular component, GO:0000785)
- H920_05247 (High mobility group protein B1): located in, ISS

cytoplasm (cellular component, GO:0005737)
- H920_08406: located in, ISS (part of mesenchymal stem cell)
- H920_05522: located in, ISS (part of mesenchymal stem cell)
- H920_01242 (Eukaryotic translation initiation factor 4E): located in, ISS
- H920_14318 (Eukaryotic translation initiation factor 2 subunit 1): located in, ISS
- H920_15326: located in, ISS (part of mesenchymal stem cell)
- H920_04338: located in, ISS (part of mesenchymal stem cell)
- H920_16300 (Histidine kinase/HSP90-like ATPase domain-containing protein): located in, ISS

cytoskeleton (cellular component, GO:0005856)
- H920_13304 (Actin, cytoplasmic 1): located in, ISS

dense body (cellular component, GO:0097433)
- H920_13304: located in, ISS
- H920_14333: located in, ISS

endoplasmic reticulum membrane (cellular component, GO:0005789)
- H920_05183 (Calnexin): located in, ISS

extracellular region (cellular component, GO:0005576)
- H920_19649 (Creatine kinase M-type): located in, ISS
- Apoa1 (Apolipoprotein A-I): located in, ISS

filopodium (cellular component, GO:0030175)
- H920_08406: located in, ISS (part of mesenchymal stem cell)
- H920_05522: located in, ISS (part of mesenchymal stem cell)
- H920_15326: located in, ISS (part of mesenchymal stem cell)
- H920_04338: located in, ISS (part of mesenchymal stem cell)

focal adhesion (cellular component, GO:0005925)
- H920_13304: located in, ISS
- H920_14333: located in, ISS

inner dense plaque of desmosome (cellular component, GO:0090637)
- H920_14333: located in, ISS

lamellipodium (cellular component, GO:0030027)
- H920_08406: located in, ISS (part of mesenchymal stem cell)
- H920_05522: located in, ISS (part of mesenchymal stem cell)
- H920_14333: located in, ISS
- H920_15326: located in, ISS (part of mesenchymal stem cell)
- H920_04338: located in, ISS (part of mesenchymal stem cell)

lateral plasma membrane (cellular component, GO:0016328)
- H920_14333: located in, ISS

mitochondrial inner membrane (cellular component, GO:0005743)
- MT-CYB (Cytochrome b): located in, ISS

nucleus (cellular component, GO:0005634)
- H920_16300: located in, ISS

outer dense plaque of desmosome (cellular component, GO:0090636)
- H920_14333: located in, ISS

perinuclear region of cytoplasm (cellular component, GO:0048471)
- H920_01242: located in, ISS

plasma membrane (cellular component, GO:0005886)
- H920_13304: located in, ISS

sarcolemma (cellular component, GO:0042383)
- H920_14333: located in, ISS

smooth muscle dense body (cellular component, GO:0030486)
- H920_14333: located in, ISS

stress fiber (cellular component, GO:0001725)
- H920_14333: located in, ISS

terminal web (cellular component, GO:1990357)
- H920_14333: located in, ISS

zonula adherens (cellular component, GO:0005915)
- H920_14333: located in, ISS

DNA geometric change (biological process, GO:0032392)
- H920_05247: involved in, ISS
- H920_01146 (High mobility group protein B3): involved in, ISS

chondrocyte development (biological process, GO:0002063)
- H920_11932 (Serine/threonine-protein kinase receptor): involved in, ISS

endochondral bone morphogenesis (biological process, GO:0060350)
- H920_11932: involved in, ISS

mRNA stabilization (biological process, GO:0048255)
- H920_07297 (Glucagon / GIP / secretin / VIP family domain-containing protein): involved in, ISS

mesenchyme migration (biological process, GO:0090131)
- H920_08406: involved in, ISS
- H920_05522: involved in, ISS
- H920_15326: involved in, ISS
- H920_04338: involved in, ISS

negative regulation of chondrocyte proliferation (biological process, GO:1902731)
- H920_11932: involved in, ISS

nucleosome assembly (biological process, GO:0006334)
- H920_05247: involved in, ISS

positive regulation of cartilage development (biological process, GO:0061036)
- H920_11932: involved in, ISS

positive regulation of gene expression (biological process, GO:0010628)
- H920_08406: involved in, ISS (has input UniProtKB:E1C3A6)
- H920_05522: involved in, ISS (has input UniProtKB:E1C3A6)
- H920_15326: involved in, ISS (has input UniProtKB:E1C3A6)
- H920_04338: involved in, ISS (has input UniProtKB:E1C3A6)

prolactin secretion (biological process, GO:0070459)
- H920_07297: involved in, ISS

proteoglycan biosynthetic process (biological process, GO:0030166)
- H920_11932: involved in, ISS

response to antibiotic (biological process, GO:0046677)
- H920_16300: involved in, ISS

response to cold (biological process, GO:0009409)
- H920_14502 (Heat shock-related 70 kDa protein 2): involved in, ISS
- H920_16300: involved in, ISS

response to heat (biological process, GO:0009408)
- H920_19649: involved in, ISS
- H920_14502: involved in, ISS
- H920_16300: involved in, ISS

sarcomere organization (biological process, GO:0045214)
- H920_14333: involved in, ISS (occurs in skeletal muscle myoblast)

skeletal muscle fiber development (biological process, GO:0048741)
- H920_14333: involved in, ISS (occurs in skeletal muscle myoblast)

DNA binding, bending (molecular function, GO:0008301)
- H920_05247: enables, ISS
- H920_01146: enables, ISS

DNA-binding transcription factor binding (molecular function, GO:0140297)
- H920_01242: enables, ISS

alpha-actinin binding (molecular function, GO:0051393)
- H920_14333: enables, ISS

bubble DNA binding (molecular function, GO:0000405)
- H920_05247: enables, ISS

calcium ion binding (molecular function, GO:0005509)
- H920_13402 (Troponin C, slow skeletal and cardiac muscles): enables, ISS

creatine kinase activity (molecular function, GO:0004111)
- H920_19649: enables, ISS

enzyme binding (molecular function, GO:0019899)
- H920_01242: enables, ISS

eukaryotic initiation factor 4G binding (molecular function, GO:0031370)
- H920_01242: enables, ISS

four-way junction DNA binding (molecular function, GO:0000400)
- H920_05247: enables, ISS
- H920_01146: enables, ISS

non-sequence-specific DNA binding, bending (molecular function, GO:0044378)
- H920_05247: enables, ISS

phosphatidylinositol-4,5-bisphosphate phospholipase C activity (molecular function, GO:0004435)
- H920_11176 (1-phosphatidylinositol 4,5-bisphosphate phosphodiesterase): enables, ISS

protein homodimerization activity (molecular function, GO:0042803)
- Apoa1: enables, ISS
- H920_14333: enables, ISS

supercoiled DNA binding (molecular function, GO:0097100)
- H920_05247: enables, ISS

transcription corepressor activity (molecular function, GO:0003714)
- H920_19299 (Histone deacetylase): enables, ISS

vinculin binding (molecular function, GO:0017166)
- H920_14333: enables, ISS
